Organism: Mus musculus
Source: singleCellBase
Tissue: Muller glia

Markers, PMID 31383796 (1):
Fn1

Markers, PMID 33004674 (4):
Cdh5, Pecam1, Tek, Tie1

Cell type: Endothelial cells, Muller glia
Subtypes: Vascular/endothelial cells
Papers: MicroRNAs miR-25, let-7 and miR-124 regulate the neurogenic potential of Mu_ ller glia in Mouse | Gene regulatory networks controlling vertebrate retinal regeneration
